# VMCUB1

Organism: Homo sapiens
Source: Harmonizome dataset CCLE Cell Line Gene Mutation Profiles
Set type: cell line
Association: gene-cell line associations by mutation of gene in cell line
Measurement: gene mutation by hybrid capture sequencing

disease: carcinoma, transitional cell (Cell Line Ontology, CLO_0009545)

Genes (138):
AAK1, ABCC3, ACACA, ADAM17, ADAM28, ADGRG4, AKAP12, AKAP9, ALPK2, APC, ARFGEF1, ARID1A, ASPH, ASTN1, ATF2, ATM, ATRX, AURKC, BAD, BAX, BCL11A, BCL2L2, BCR, BMP4, BRCA1,
BUB1, CACNA1F, CAMK4, CAMKV, CARD10, CDK11B, CDK17, CDKN2A, CEP43, CHD1, CLTCL1, CNTN6, COL14A1, CREB3L2, CREBBP, CTSS, CUBN, CXCL12, DAB1, DDR2, DSTYK, DYRK1A, EIF3H, EP300, EPHA6,
ERBB2, ERBB3, ETV6, FBN1, FBN2, FHIT, FLI1, FN1, FZD1, GLG1, GRIA3, GRK2, GUCY2C, HIF1A, ID1, ILK, ITGB8, ITPR2, KDM6A, KLK7, KMT2C, LRP1B, LRP6, LRRC2, MAF,
MAMDC4, MAML3, MAP3K10, MAP3K14, MAP3K2, MAP3K4, MAP3K9, MAPK1, MAPKAPK3, MARK3, MAST2, MECOM, MIEN1, MMP2, MST1R, MTOR, MYH10, MYO3A, NCAM1, NEK3, NEXMIF, NFIA, NIN, NPAT, NR1H2,
NSD2, PAX3, PDGFRA, PGR, PIK3C2G, PIK3CA, PPARD, PRKACB, PRKCG, PRKDC, PTPN11, RAPGEF2, RASGRF1, RBL2, RECQL4, RIMS2, ROBO2, RPN1, SEPTIN5, SEPTIN9, SGK3, SLC6A8, STK31, TCF21, TET2,
TGFB2, TIE1, TLK1, TMEM123, TMEM200A, TNNI3K, TP53, TP63, TRIM36, TSC2, TSSK2, TTN, VEGFC
